Achilles Genes with negative correlation (< -0.3) between CRISPR data and self-mRNA
Homo sapiens, Enrichr library Enrichr Users Contributed Lists 2020

Set type: gene lists contributed by users
Resource: https://maayanlab.cloud/Enrichr

Genes (134):
FGFR1, ISL1, NFIB, BORCS8-MEF2B, ERG, ARL4C, MYB, HNF4A, VGLL1, PHOX2B, GFI1B, TGIF1, SOX10, SPI1, DOCK10, MYCN, PAX5, MYOD1, MPL, CD19, PAX3, PDGFRB, MDM2, PRDM1, TNS4,
TFAP2C, TP63, FOXA1, CCND1, ZEB1, TBX2, PDGFRA, FOXR1, IRF4, SPDEF, CCNE1, POU2F3, ARHGAP29, ARHGAP45, FERMT2, TNFSF10, IGF2BP1, CCND2, GAB2, TFAP2B, PPARG, ZNF217, HNF1A, NEDD9, PAX8,
EBF1, LMO2, SOX17, PIK3CD, IRS2, ESR1, MEF2B, NEUROD1, KLF5, LDB1, GATA1, EGFR, ELMO3, IRS1, ITGAV, RPL22L1, TFAP2A, SOX1, PROX1, IRS4, LPAR1, TRIM71, NCKAP1, POU2AF1, CCNE2,
MITF, GRHL2, DUSP4, GATA3, FOXA2, IKZF1, SNAI2, TRPS1, FERMT1, DUSP10, CCND3, TBR1, IKZF3, OTX2, TCF3, FOXR2, HNF1B, ZEB2, YAP1, PIM2, ASCL1, IRF8, SOX2, MEF2C, CDX2,
PHOX2A, MYOG, FLT3, FOXC2, BCL11B, MYF5, BCL2, AFF2, LIN28B, BCL2A1, TIPARP, SOX11, ERBB2, BCL6, ITGB3, CFLAR, MECOM, GPX8, PARD6B, GFI1, GAB4, CDK6, RAPGEF2, FOSL1, NFATC2,
FLI1, EFNA5, CDH2, MBNL1, BATF3, FOXF1, HAND2, WWTR1, KLB
